Organism: Rattus norvegicus
Source: Gene Ontology annotations
Aspect: biological process
Evidence codes: IEA electronic annotation; IMP mutant phenotype; ISO sequence orthology; ISS sequence or structural similarity

Genes annotated directly (8):
- Adgrb1 (adhesion G protein-coupled receptor B1): involved in, ISO
- Ehd2 (EH-domain containing 2): involved in, ISS; IEA; ISO
- Ripor2 (RHO family interacting cell polarization regulator 2): involved in, ISS; ISO
- Myod1 (myogenic differentiation 1): involved in, ISO
- Mapk14 (mitogen activated protein kinase 14): involved in, ISS; ISO
- Cd53 (Cd53 molecule): involved in, ISS; ISO
- Capn2 (calpain 2): involved in, IMP PMID:7657725
- Ehd1 (EH-domain containing 1): involved in, ISS; IEA; ISO

Genes annotated directly: acts upstream of or within, ISO (9):
Cxcl12, Cxcl9, Flt3lg, Gdf15, Il4, Il4r, Nfatc2, Scgb3a1, Tnfsf14

GO term: positive regulation of myoblast fusion
Any process that activates or increases the frequency, rate or extent of myoblast fusion.
Identifier: GO:1901741
Synonyms: up regulation of myoblast fusion; up-regulation of myoblast fusion; upregulation of myoblast fusion
Parent terms: is a positive regulation of syncytium formation by plasma membrane fusion; is a regulation of myoblast fusion
Regulates: positively regulates myoblast fusion
